Relations of Homo sapiens ARRB2 in MSigDB transcription factor motif sets, through Pathway Commons

ARRB2 has its expression controlled by AHR; DBP; E2F1; ELF1; ELF2; ETS1; ETS2; ETV7; FOXA1; FOXF2; FOXJ1; FOXO4; GABPA; GABPB2; LEF1; MAZ; NF1; NRF1; SP1; TCF3.